Organism: Mus musculus
Source: Alliance of Genome Resources curated wild-type expression
Aspect: anatomical structure

Genes expressed here (1):
- Fn1 (fibronectin 1): (TS13, immunohistochemistry) PMID:8306876

Structure: bulbus cordis caudal half endocardial tube
Identifier: EMAPA:16336
Parent terms: part of bulbus cordis caudal half; part of bulbus cordis endocardial tube
